Organism: Homo sapiens
Source: Enrichr library Rummagene transcription factors
Set type: gene sets mined from supplementary tables of open-access papers
Resource: https://rummagene.com/

Genes (12):
NFKBIA, NR2C2, TAB2, IDO1, TRAF6, IKBKB, CASP1, CHUK, CD274, RELA, NLRP3, TAB3

Gene list: PMC10349640-fimmu-14-1181121.pdf-15-NFKB1 NFKB1
Study: PMC10349640
